Organism: Homo sapiens
Source: GTRD 20.06 (part 2 of 3)
Method: at least one ChIP-seq meta-cluster of the factor in the promoter, -1000 to +100 bp from the transcription start site

Bound genes, continued:
ENSG00000267121, ENSG00000267140, ENSG00000267173, ENSG00000267188, ENSG00000267191, ENSG00000267268, ENSG00000267282, ENSG00000267299, ENSG00000267321, ENSG00000267340, ENSG00000267360, ENSG00000267422, ENSG00000267475, ENSG00000267477, ENSG00000267699, ENSG00000267737, ENSG00000267750, ENSG00000267778, ENSG00000267799, ENSG00000267852, ENSG00000268061, ENSG00000268133, ENSG00000268163, ENSG00000268266, ENSG00000268400,
ENSG00000268750, ENSG00000268751, ENSG00000268790, ENSG00000268858, ENSG00000268870, ENSG00000269038, ENSG00000269054, ENSG00000269307, ENSG00000269533, ENSG00000269590, ENSG00000269800, ENSG00000269859, ENSG00000269921, ENSG00000269961, ENSG00000270136, ENSG00000270177, ENSG00000270316, ENSG00000270412, ENSG00000270419, ENSG00000270604, ENSG00000270761, ENSG00000270876, ENSG00000271040, ENSG00000271099, ENSG00000271119,
ENSG00000271380, ENSG00000271576, ENSG00000271707, ENSG00000271741, ENSG00000271784, ENSG00000271853, ENSG00000271855, ENSG00000272081, ENSG00000272086, ENSG00000272139, ENSG00000272145, ENSG00000272146, ENSG00000272162, ENSG00000272192, ENSG00000272195, ENSG00000272273, ENSG00000272410, ENSG00000272556, ENSG00000272562, ENSG00000272619, ENSG00000272645, ENSG00000272647, ENSG00000272662, ENSG00000272663, ENSG00000272677,
ENSG00000272692, ENSG00000272721, ENSG00000272741, ENSG00000272762, ENSG00000272772, ENSG00000272822, ENSG00000272853, ENSG00000272888, ENSG00000272916, ENSG00000272931, ENSG00000272969, ENSG00000273004, ENSG00000273106, ENSG00000273154, ENSG00000273217, ENSG00000273249, ENSG00000273269, ENSG00000273270, ENSG00000273345, ENSG00000273432, ENSG00000273472, ENSG00000273734, ENSG00000273961, ENSG00000274310, ENSG00000274430,
ENSG00000274547, ENSG00000274760, ENSG00000274874, ENSG00000274922, ENSG00000275198, ENSG00000275294, ENSG00000275589, ENSG00000275645, ENSG00000275646, ENSG00000275674, ENSG00000276089, ENSG00000276609, ENSG00000276784, ENSG00000277108, ENSG00000277460, ENSG00000277524, ENSG00000277602, ENSG00000277830, ENSG00000278013, ENSG00000278144, ENSG00000278952, ENSG00000279048, ENSG00000279086, ENSG00000279140, ENSG00000279152,
ENSG00000279369, ENSG00000279393, ENSG00000279407, ENSG00000279539, ENSG00000279584, ENSG00000279601, ENSG00000279673, ENSG00000279692, ENSG00000279725, ENSG00000279799, ENSG00000279865, ENSG00000279901, ENSG00000280161, ENSG00000280233, ENSG00000280262, ENSG00000280303, ENSG00000280417, ENSG00000280426, ENSG00000280440, ENSG00000280530, ENSG00000280571, ENSG00000280916, ENSG00000280987, ENSG00000281010, ENSG00000282527,
ENSG00000282682, ENSG00000282827, ENSG00000282836, ENSG00000282996, ENSG00000283143, ENSG00000283151, ENSG00000283208, ENSG00000283321, ENSG00000283332, ENSG00000283515, ENSG00000283529, ENSG00000283563, ENSG00000283580, ENSG00000283590, ENTPD1-AS1, ENTPD4, ENTPD5, ENTPD6, ENTR1, ENTREP2, ENY2, EP300, EP400, EPB41, EPB41L1,
EPB41L2, EPB41L3, EPB41L5, EPC1, EPC1-AS1, EPC2, EPCAM, EPCIP-AS1, EPG5, EPHA2, EPHA3, EPHA5, EPHA5-AS1, EPHB1, EPHB2, EPHB6, EPIST, EPM2A-DT, EPM2AIP1, EPN1, EPOR, EPRS1, EPS8L2, ERAL1, ERBB3,
ERBB4, ERBIN, ERC2, ERCC1, ERCC5, ERCC6, ERCC6L2, ERCC6L2-AS1, EREG, ERF, ERG28, ERGIC2, ERI1, ERLIN2, ERMARD, ERP29, ESAM, ESAM-AS1, ESCO1, ESCO2, ESRP1, ESRRA, ESS2, ESYT2, ETF1,
ETFBKMT, ETFDH, ETNK2, ETS1, ETV1, ETV4, ETV5, ETV6, EVA1C, EVI5L, EWSR1, EXD1, EXD2, EXD3, EXO1, EXOC6B, EXOC7, EXOG, EXOSC1, EXOSC10, EXOSC7, EXOSC8, EXOSC9, EXTL3, EXTL3-AS1,
EYA1, EZH2, EZR, F7, F8, FAABTP, FAAP20, FAAP24, FABP5P3, FADS1, FADS3, FAF1, FAF2, FAHD1, FAHD2A, FAIM, FAM110A, FAM114A2, FAM117A, FAM117B, FAM131B, FAM131B-AS2, FAM135A, FAM149A, FAM149B1,
FAM156A, FAM161A, FAM161B, FAM162A, FAM168A, FAM168B, FAM169A, FAM171B, FAM174A, FAM174A-DT, FAM174C, FAM181B, FAM187A, FAM193A, FAM204A, FAM20A, FAM20B, FAM219B, FAM21EP, FAM222A, FAM222B, FAM227B, FAM229B, FAM241B, FAM32A,
FAM3C, FAM53B, FAM76B, FAM78B, FAM89B, FAM8A1, FANCA, FANCB, FANCD2, FANCG, FAR1, FARS2, FASN, FASTKD1, FASTKD2, FASTKD3, FASTKD4, FAT1, FAU, FBLN1, FBN3, FBRS, FBXL14, FBXL16, FBXL17,
FBXL18, FBXL19, FBXL9P, FBXO15, FBXO17, FBXO28, FBXO31, FBXO32, FBXO33, FBXO34, FBXO34-AS1, FBXO36, FBXO38, FBXO42, FBXO45, FBXO46, FBXO5, FBXO6, FBXO9, FBXW2, FBXW5, FBXW7, FBXW8, FBXW9, FCF1,
FCHO1, FCHO2, FCHSD2, FCSK, FDFT1, FDPS, FDX1, FDX2, FDXACB1, FDXR, FECH, FEM1A, FERMT2, FERRY3, FGD4, FGD5-AS1, FGD6, FGF12, FGF14, FGF8, FGF9, FGFR2, FGFRL1, FH, FHIP1B,
FHIT, FHL3, FIBCD1, FIBP, FIGLA, FIGN, FILIP1L, FIRRE, FIRRM, FITM2, FIZ1, FKBP14, FKBP1B, FKBP2, FKBP4, FKBP5, FKBP8, FLCN, FLJ30679, FLJ38576, FLNC, FLOT1, FLT1, FMC1, FMC1-LUC7L2,
FMN2, FMNL1, FMNL2, FMNL3, FN3K, FNBP1L, FNBP4, FNDC3B, FNIP1, FNIP2, FNTA, FO704657.1, FOCAD, FOCAD-AS1, FOS, FOSB, FOSL1, FOSL2, FOXA1, FOXA2, FOXA3, FOXC2, FOXD1, FOXD3-AS1, FOXI3,
FOXJ2, FOXJ3, FOXK2, FOXL2NB, FOXM1, FOXN2, FOXN3, FOXN4, FOXO1, FOXO3, FOXP1, FOXP2, FOXP4, FOXP4-AS1, FOXRED1, FPGS, FRAT1, FRAT2, FRG1, FRG1-DT, FRMD3, FRMD4B, FRMD6, FRMD6-AS1, FRS2,
FRYL, FSAF1, FSCN1, FSIP1, FST, FSTL1, FTH1, FTO, FTX, FUBP1, FUBP3, FURIN, FUT9, FUZ, FXN, FXR2, FXYD6, FXYD6-FXYD2, FYN, FYTTD1, FZD10, FZD10-AS1, FZD7, FZD8, FZR1,
G3BP1, G3BP2, GAA, GABARAP, GABARAPL1, GABBR1, GABBR2, GABPA, GABPB1, GABPB2, GABRA5, GABRB3, GABRG3, GAK, GALK2, GALNS, GALNT1, GALNT10, GALNT11, GALNT13, GALNT18, GALNT2, GALT, GAN, GANAB,
GANC, GAPDH, GAR1, GAR1-DT, GAREM1, GARS1, GART, GAS1RR, GAS2L1, GAS5, GAS7, GASK1A, GATAD2B, GATB, GATC, GATM, GBA1LP, GBA2, GBF1, GCAT, GCC1, GCC2, GCDH, GCFC2, GCGR,
GCH1, GCLC, GCLM, GCN1, GCSH, GDAP2, GDF10, GDF7, GDF9, GDI1, GDI2, GDNF, GDPD5, GDPGP1, GEMIN4, GEMIN7, GEN1, GET1, GET3, GET4, GFER, GFI1, GFI1B, GFM2, GFOD2,
GFOD3P, GFRA1, GFUS, GGA1, GGA2, GGA3, GGACT, GGCT, GGCX, GGN, GGPS1, GGTA1, GHET1, GHITM, GHR, GID4, GID8, GIGYF2, GINS1, GINS4, GIPC1, GIPC2, GJA3, GJB2, GJB6,
GK5, GKAP1, GLB1, GLB1L, GLDC, GLE1, GLIPR1L2, GLIPR2, GLOD4, GLRA1, GLRX2, GLRX3, GLRX5, GLS, GLT8D2, GLTC1, GLTP, GLUD1P3, GLUL, GLYR1, GM2A, GMCL1, GMDS, GMDS-DT, GMEB2,
GMFB, GMFG, GMPPB, GNA13, GNAI1, GNAI2, GNAI3, GNAL, GNAQ, GNAS, GNB2, GNG12-AS1, GNG2, GNG3, GNL1, GNL2, GNL3, GNL3L, GNPAT, GNPTAB, GNPTG, GOLGA1, GOLGA2, GOLGA3, GOLGA7B,
GOLGA7B-DT, GOLGB1, GOLM1, GOLM2, GOLPH3, GOLPH3L, GON4L, GON7, GORASP1, GOSR1, GOSR2, GOT1, GOT1-DT, GPALPP1, GPAM, GPANK1, GPATCH2L, GPATCH3, GPBP1, GPBP1L1, GPC1, GPCPD1, GPD1L, GPHRA, GPHRB,
GPKOW, GPLD1, GPR108, GPR137, GPR137C, GPR156, GPR157, GPR161, GPR17, GPR180, GPR27, GPR3, GPR4, GPR63, GPR85, GPRASP1, GPRC5B, GPS1, GPS2, GPSM2, GPSM3, GPX1, GPX4, GPX8, GRAMD1C,
GRB14, GRB2, GREB1L, GREB1L-DT, GRHL1, GRHL2-DT, GRID1, GRIK4, GRIN1, GRIN2C, GRIN3B, GRK4, GRM7, GRPEL1, GRSF1, GRWD1, GS1-24F4.2, GSEC, GSK3A, GSKIP, GSN, GSS, GSTCD, GSTO2, GSTP1,
GSTZ1, GSX1, GTF2A1, GTF2A1-AS1, GTF2B, GTF2E1, GTF2F1, GTF2F2, GTF2H1, GTF2H3, GTF2I, GTF2IP12, GTF2IP4, GTF2IRD1, GTF2IRD1P1, GTF3C2, GTF3C2-AS2, GTF3C3, GTF3C5, GTF3C6, GTPBP3, GTPBP4, GTSE1-DT, GUCD1, GUF1,
GUK1, GUSB, GUSBP11, GUSBP5, GVQW3, GXYLT1, GXYLT2, GZF1, H1-9P, H2AC16, H2AC6, H2AZ2, H2AZ2-DT, H2BC16P, H2BC4, H2BC6, H3-3A, H3-3B, H4C4, HAAO, HACD3, HACE1, HACL1, HADHA, HADHB,
HAGH, HAGLR, HAND2, HAPSTR1, HAR1B, HARBI1, HAS3, HASPIN, HAT1, HAUS2, HAUS3, HAUS5, HAUS5-DT, HAUS7, HAUS8, HAX1, HBS1L, HCFC1, HCFC1R1, HCFC2, HCG18, HDAC11, HDAC11-AS1, HDAC2, HDAC5,
HDAC6, HDAC7, HDGF, HDGFL2, HDHD2, HDHD5, HDHD5-AS1, HDLBP, HEATR1, HEBP1, HECTD1, HECTD2, HECTD3, HECTD4, HECW2, HELQ, HELZ, HEMK1, HERC4, HERC5, HERPUD1, HERPUD2, HERPUD2-AS1, HES2, HES4,
HES6, HEXA, HEXA-AS1, HEXD, HEXIM2, HEY1, HEY2, HEY2-AS1, HFM1, HGH1, HHEX, HIBCH, HIF1A, HIF3A, HIGD1A, HIGD2B, HINT3, HIPK1, HIPK1-AS1, HIPK2, HIPK3, HIRA, HIRIP3, HIVEP1, HK2,
HLA-DMA, HLA-L, HLCS, HLF, HLTF, HMBOX1, HMBS, HMCN1, HMG20A, HMG20B, HMGB1, HMGB3, HMGB3P22, HMGCL, HMGCR, HMGN1, HMGN2, HMGN3-AS1, HMOX2, HMX3, HNRNPA0, HNRNPA1, HNRNPA2B1, HNRNPA3, HNRNPAB,
HNRNPD, HNRNPDL, HNRNPF, HNRNPH1, HNRNPH3, HNRNPL, HNRNPLL, HNRNPU, HNRNPUL1, HNRNPUL2, HNRNPUL2-BSCL2, HOMER1, HOMEZ, HOOK1, HOTAIR, HOXA-AS3, HOXA11-AS, HOXA13, HOXA7, HOXB5, HOXC-AS1, HOXD10, HOXD11, HOXD13, HOXD3,
HOXD8, HP1BP3, HPF1, HPS1, HPS4, HPS5, HRAS, HRK, HS1BP3, HS2ST1, HS3ST3A1, HSD11B1L, HSD17B1, HSD17B1-AS1, HSD17B12, HSD52, HSDL2, HSF2, HSF2BP, HSF4, HSP90AA1, HSP90AB1, HSP90B1, HSPA12A, HSPA13,
HSPA14, HSPA1A, HSPA1L, HSPA2, HSPA2-AS1, HSPA5, HSPA5-DT, HSPA9, HSPB1, HSPB6, HSPD1, HSPE1, HSPE1-MOB4, HSPG2, HSPH1, HTATSF1, HTD2, HTR1E, HTR6, HTR7P1, HTRA2, HTRA3, HUNK, HYAL2, HYAL3,
HYDIN, HYKK, HYOU1, IARS1, IBA57-DT, IBTK, ICE1, ICE2, ICMT, ICMT-DT, ID1, ID4, IDH1, IDH1-AS1, IDH3A, IDH3B, IDH3G, IDI1, IER2, IFFO1, IFI16, IFNGR2, IFRD1, IFT122, IFT140,
IFT172, IFT20, IFT25, IFT27, IFT38, IFT52, IFT54, IFT56, IFT57, IFT74, IFT80, IFT88, IGBP1, IGF2, IGF2-AS, IGF2BP1, IGF2BP3, IGFBP3, IGFBP4, IGHMBP2, IGSF1, IGSF11, IGSF9B, IHH, IK,
IKZF1, IKZF3, IKZF4, IKZF5, IL11RA, IL12A-AS1, IL17RA, IL17RB, IL1R1, IL20RA, IL23A, IL6ST, IL6ST-DT, ILF2, ILF3, ILF3-DT, IMMP1L, IMMT, IMP4, IMPA2, IMPACT, IMPDH2, INA, INAVA, INCA1,
ING1, ING2, ING2-DT, ING3, ING4, ING5, INIP, INKA2, INO80, INO80C, INO80E, INPP1, INPP4A, INPP4B, INPP5A, INPP5B, INPP5F, INPP5K, INPPL1, INSIG1, INSIG1-DT, INSR, INTS10, INTS12, INTS14,
INTS15, INTS4, INTS6, INTS6-AS1, INTS6L, INTS6L-AS1, INTS9, INTU, IP6K2, IPO11, IPO4, IPO5, IPO7, IPO9, IPO9-AS1, IPPK, IQCC, IQCE, IQCH, IQCH-AS1, IQGAP2, IQGAP3, IQSEC1, IRAG1-AS1, IRAK4,
IRF2, IRF2-DT, IRF2BP1, IRF2BP2, IRF8, IRF9, IRGQ, IRS1, IRS2, IRX1, IRX3, IRX4, IRX4-DT, IRX5, ISCA2, ISCU, ISG15, ISG20L2, ISLR2, ISM2, IST1, ISY1, ISY1-RAB43, ITFG2-AS1, ITGA3,
ITGA5, ITGA6, ITGA7, ITGA9-AS1, ITGAE, ITGB1, ITGB1-DT, ITGB1BP1, ITGB3, ITGB3BP, ITM2C, ITPK1, ITPKC, ITPRIP, ITPRIPL2, ITSN1, IVD, IVNS1ABP, IWS1, IZUMO4, JADE1, JAG1, JAGN1, JAKMIP2, JARID2,
JDP2, JMJD1C, JMJD1C-AS1, JMJD4, JOSD1, JPH3, JPH4, JPX, JRK, JSRP1, JUND, JUP, KANK1, KANK2, KANSL1, KANSL1-AS1, KANSL2, KANTR, KAT14, KAT2B, KAT5, KAT6A, KAT6B, KAT7, KAT8,
KATNA1, KATNAL1, KATNAL2, KATNBL1, KAZN, KBTBD11-AS1, KBTBD4, KBTBD6, KBTBD6-DT, KBTBD7, KBTBD8, KCMF1, KCNA2, KCNA6-AS1, KCNAB2, KCNB2, KCNC1, KCNC4, KCNC4-DT, KCND3, KCNH3, KCNH6, KCNH8, KCNIP2-AS1, KCNJ11,
KCNJ8, KCNK1, KCNK10, KCNK12, KCNK13, KCNK4, KCNK4-CATSPERZ, KCNK5, KCNMA1, KCNMB4, KCNN1, KCNN2, KCNQ1, KCNQ1DN, KCNQ2, KCNQ3, KCNQ5, KCTD10, KCTD11, KCTD15, KCTD18, KCTD2, KCTD20, KCTD21, KCTD21-AS1,
KCTD5, KCTD7, KCTD9, KDELR2, KDF1, KDM1A, KDM2A, KDM2B, KDM3A, KDM4B, KDM4C, KDM5A, KDM5C, KDM7A, KDM7A-DT, KEAP1, KHDC4, KHNYN, KHSRP, KIAA0232, KIAA0753, KIAA0825, KIAA1143, KIAA1958, KIF14,
KIF15, KIF1A, KIF1B, KIF1C, KIF20B, KIF21A, KIF22, KIF26A, KIF2A, KIF2C, KIF3B, KIF5B, KIF6, KIF7, KIFAP3, KIFC1, KIFC2, KIFC3, KIN, KIZ, KLC1, KLC4, KLF10, KLF14, KLF15,
KLF2, KLF2-DT, KLF3, KLF4, KLF7, KLHDC10, KLHDC2, KLHDC3, KLHDC4, KLHL11, KLHL12, KLHL2, KLHL20, KLHL21, KLHL24, KLHL26, KLHL27, KLHL28, KLHL36, KLHL42, KLHL5, KLHL7, KLHL9, KMT2A, KMT2B,
KMT2C, KMT2D, KMT5A, KMT5B, KMT5C, KNL1, KNSTRN, KNTC1, KPNA1, KPNA2, KPNA4, KPNA5, KPNB1, KPNB1-DT, KPTN, KRABD2, KRABD3, KRAS, KRCC1, KREMEN2, KRIT1, KRR1, KRT7, KRT8P12, KRTAP6-3,
KSR2, KTI12, KYAT1, KYAT3, L3MBTL2, L3MBTL4, LACTB2-AS1, LAD1, LAMA3, LAMA5, LAMB2, LAMC1, LAMC3, LAMP1, LAMTOR2, LAMTOR4, LAMTOR5, LAMTOR5-AS1, LAPTM4A, LARGE1, LARP4, LARP6, LARP7, LARS2, LASP1,
LATS1, LBR, LBX1-AS1, LCA5, LCLAT1, LCMT1, LCMT1-AS1, LCN8, LCOR, LCORL, LDAH, LDHA, LDHB, LDHD, LDLRAD3, LEF1, LEMD1-AS1, LEMD2, LEMD3, LENG8, LENG8-AS1, LEPR, LEPROTL1, LETMD1, LGALS8,
LGALS8-AS1, LGI2, LGMN, LGR6, LHFPL2, LHPP, LHX4, LHX6, LIAS, LIFR-AS1, LIG4, LIMA1, LIMD1, LIMD2, LIN28A, LIN28B, LIN52, LIN54, LIN9, LINC00240, LINC00339, LINC00471, LINC00620, LINC00665, LINC00667,
LINC00682, LINC00853, LINC00937, LINC00964, LINC01089, LINC01091, LINC01126, LINC01134, LINC01144, LINC01275, LINC01280, LINC01336, LINC01391, LINC01409, LINC01431, LINC01465, LINC01547, LINC01569, LINC01572, LINC01607, LINC01635, LINC01750, LINC01833, LINC01898, LINC02028,
LINC02118, LINC02202, LINC02288, LINC02352, LINC02356, LINC02408, LINC02453, LINC02593, LINC02643, LINC02798, LINC02901, LINC03011, LINC03100, LINC03143, LINGO1, LINS1, LIPT2-AS1, LITAF, LITATS1, LIX1L-AS1, LLGL1, LLGL2, LMBR1, LMBRD2, LMCD1,
LMF1, LMF2, LMLN, LMNA, LMNB1, LMNB1-DT, LMNTD2, LMO1, LMO4, LMX1A, LMX1B-DT, LNC-LBCS, LNCOC1, LOC100128093, LOC100130612, LOC100289230, LOC100505942, LOC100506235, LOC100507053, LOC100507250, LOC101927377, LOC101927609, LOC101927687, LOC101927702, LOC101927993,
LOC101928053, LOC101928924, LOC101929270, LOC101929494, LOC101929536, LOC101929566, LOC102724594, LOC105369167, LOC105369728, LOC105370103, LOC105371899, LOC105372165, LOC105372253, LOC105372295, LOC105372430, LOC105372710, LOC105372969, LOC105375743, LOC105376060, LOC112268411, LOC115308161, LOC122526780, LOC124900217, LOC124900275, LOC124900285,
LOC124900372, LOC124901355, LOC124901405, LOC124902453, LOC124902769, LOC124903750, LOC124903852, LOC124903956, LOC124904048, LOC124904154, LOC124904542, LOC124904544, LOC124904795, LOC124904890, LOC124907725, LOC124907890, LOC124909376, LOC124909496, LOC127814295, LOC401442, LOC646012, LONP1, LONP2, LONRF1, LOXL1,
LOXL1-AS1, LOXL2, LPAR1, LPAR2, LPCAT1, LPCAT3, LPCAT4, LPGAT1, LPGAT1-AS1, LPIN2, LPP, LPP-AS2, LPXN, LRATD2, LRCH3, LRFN4, LRIG3, LRP11, LRP2BP, LRP5L, LRP6, LRPPRC, LRRC14, LRRC23, LRRC24,
LRRC27, LRRC37A5P, LRRC37B, LRRC4, LRRC40, LRRC41, LRRC42, LRRC4B, LRRC57, LRRC59, LRRC8A, LRRC8D, LRRC9, LRRFIP1, LRRFIP2, LRRN1, LSG1, LSM10, LSM14A, LSM2, LSM4, LSM5, LSM7, LSM8, LSR,
LTAP1, LTBP2, LTBP3, LTBP4, LTN1, LTV1, LUC7L2, LUC7L3, LURAP1, LURAP1L, LUZP2, LYN, LYPD6B, LYPLA1, LYRM4, LYRM7, LYRM9, LYSMD1, LYSMD2, LYST, LZIC, LZTS3, MACF1, MACIR, MACROD1,
MACROH2A1, MACROH2A2, MAD1L1, MAD2L1, MAD2L2, MADCAM1, MADD, MAEA, MAF, MAF1, MAFB, MAFF, MAFG, MAGEF1, MAGI1, MAGOH, MAGOH-DT, MAGOHB, MAHAC, MAK16, MALAT1, MALSU1, MALT1, MAML1, MAML3,
MAN1A2, MANBAL, MANF, MAP1A, MAP1LC3B, MAP2K1, MAP2K4, MAP3K10, MAP3K12, MAP3K13, MAP3K14, MAP3K3, MAP3K5, MAP3K7, MAP3K8, MAP3K9, MAP3K9-DT, MAP4, MAP4K1, MAP4K3, MAP4K3-DT, MAP6D1, MAP7D1, MAPK12, MAPK13,
MAPK1IP1L, MAPK3, MAPK4, MAPK8, MAPK8IP1, MAPK8IP3, MAPK9, MAPK9-DT, MAPKAPK3, MAPKAPK5, MAPKAPK5-AS1, MAPRE2, MARCHF10, MARCHF11, MARCHF5, MARCHF6, MARCHF6-DT, MARCHF7, MARCHF8, MARCHF9, MARF1, MARK1, MARK2, MARK3, MARK4,
MAST3, MAST4, MAT2B, MATCAP2, MAU2, MAX, MAZ, MBD2, MBD3, MBD4, MBD5, MBD6, MBIP, MBOAT1, MBOAT2, MBP, MBTD1, MBTPS1, MCC, MCF2L, MCF2L2, MCL1, MCM10, MCM2, MCM3AP,
MCM4, MCM5, MCM6, MCM8, MCM8-AS1, MCMBP, MCOLN1, MCOLN3, MCRIP2, MCTP2, MDC1, MDGA1, MDGA2, MDH1, MDH1B, MDM2, MDM4, MDN1, ME1, ME2, MEA1, MECOM, MECR, MED1, MED12L,
MED13, MED13L, MED15, MED18, MED19, MED20, MED23, MED24, MED25, MED26, MED27, MED28, MED28-DT, MED29, MED4, MED6, MED8, MED9, MEF2A, MEF2D, MEGF11, MEGF9, MEIS1, MEIS3, MELTF,
MEPCE, MERTK, MESD, MET, METAP1, Metazoa_SRP, METRN, METTL1, METTL13, METTL14, METTL14-DT, METTL16, METTL18, METTL21A, METTL22, METTL23, METTL25, METTL25B, METTL4, METTL8, METTL9, MEX3A, MFAP2, MFAP3, MFF,
MFF-DT, MFGE8, MFHAS1, MFN1, MFN2, MFSD11, MFSD12, MFSD2A, MGAT1, MGAT2, MGAT5B, MGC16275, MGME1, MGRN1, MHENCR, MIA3, MIB1, MIB2, MICA, MICAL3, MICALL1, MICOS10, MICOS10-DT, MICOS13, MICU2,
MIDEAS, MIDEAS-AS1, MIDN, MIEF1, MIER1, MIF4GD, MIF4GD-DT, MILIP, MIMS1, MINK1, MINPP1, MIPEP, MIR1258, MIR1302-3, MIR1538, MIR191, MIR193BHG, MIR203A, MIR210, MIR210HG, MIR2113HG, MIR219A2HG, MIR219B, MIR22HG, MIR3181,
MIR3188, MIR320A, MIR34AHG, MIR3621, MIR3661, MIR378D2HG, MIR3912, MIR3936HG, MIR4428, MIR4434, MIR4449, MIR4453HG, MIR4482, MIR4500HG, MIR4512, MIR4515, MIR4519, MIR4522, MIR4638, MIR4716, MIR4727, MIR4795, MIR4999, MIR5087, MIR5091,
MIR5188, MIR548AL, MIR548AW, MIR6090, MIR615, MIR638, MIR6790, MIR6815, MIR6821, MIR6853, MIR762HG, MIR7845, MIR9-3HG, MIRLET7I, MIRLET7IHG, MIS12, MIS18A, MITD1, MITF, MIX23, MKI67, MKLN1-AS, MKRN1, MKRN2, MKRN3,
MKS1, MLEC, MLH1, MLLT1, MLLT10, MLLT3, MLNR, MME, MMP2, MMP24, MMP25, MMRN2, MMS19, MMS22L, MMUT, MNAT1, MND1, MNMIP1, MNT, MNX1, MNX1-AS2, MOB1A, MOB3A, MOB4, MOGS,
MON1A, MON1B, MON2, MORC3, MORF4L1, MORN2, MORN4, MOSPD2, MOXD1, MPC2, MPDU1, MPDU1-AS1, MPDZ, MPG, MPHOSPH6, MPHOSPH8, MPI, MPLKIP, MPND, MPP2, MPPE1, MPPED1, MPPED2, MPRIP, MPST,
MPV17L2, MRAS, MRE11, MRFAP1, MRFAP1L1, MRM1, MRM3, MRNIP, MRNIP-DT, MROH1, MROH8, MRPL11, MRPL13, MRPL15, MRPL16, MRPL18, MRPL19, MRPL2, MRPL20, MRPL21, MRPL24, MRPL3, MRPL30, MRPL32, MRPL35,
MRPL36, MRPL37, MRPL39, MRPL4, MRPL40, MRPL43, MRPL44, MRPL46, MRPL47, MRPL49, MRPL50, MRPL51, MRPL52, MRPL53, MRPL54, MRPL55, MRPL58, MRPL9, MRPS11, MRPS12, MRPS14, MRPS15, MRPS17, MRPS18B, MRPS18C,
MRPS21, MRPS23, MRPS24, MRPS27, MRPS28, MRPS31, MRPS31P5, MRPS35, MRPS7, MRRF, MSANTD2, MSANTD2-AS1, MSANTD3, MSH6, MSI1, MSI2, MSL1, MSL2, MSL3P1, MSMO1, MSRB2, MST1, MT-ATP6, MT-ATP8, MT-CO1,
MT-CO2, MT-CO3, MT-ND1, MT-ND2, MT-ND3, MT-ND4, MT-ND4L, MT-ND5, MT-ND6, MT-RNR1, MT-RNR2, MT-TA, MT-TC, MT-TD, MT-TE, MT-TF, MT-TG, MT-TH, MT-TI, MT-TK, MT-TL1, MT-TL2, MT-TM, MT-TN, MT-TP,
MT-TQ, MT-TR, MT-TS1, MT-TS2, MT-TT, MT-TV, MT-TW, MT-TY, MT1JP, MTA1, MTA2, MTA3, MTARC2, MTBP, MTCH1, MTCH2, MTCO3P12, MTCP1, MTERF1, MTERF3, MTERF4, MTF1, MTF2, MTFR2, MTG2,
MTHFD1, MTHFD1L, MTHFR, MTHFS, MTHFSD, MTIF2, MTLN, MTMR10, MTMR12, MTMR14, MTMR2, MTMR4, MTMR7, MTNAP1, MTND5P11, MTO1, MTOR, MTPAP, MTR, MTRES1, MTREX, MTRFR, MTRR, MTSS2, MTTP,
MTUS1, MTUS2, MTX1, MTX2, MUC20, MUL1, MUSK, MUTYH, MVB12A, MVD, MXD1, MXD4, MXI1, MXRA7, MYADM, MYBL1, MYBL2, MYCBP2, MYCBP2-AS1, MYCL, MYDGF, MYEF2, MYG1, MYH10, MYH9,
MYL11, MYL12-AS1, MYL12A, MYL12B, MYL6, MYL6B, MYL6B-AS1, MYLIP, MYLK, MYO19, MYO1B, MYO1C, MYO1D, MYO6, MYO9B, MYOCD, MYORG, MYRIP, MZF1, MZT1, MZT2A, MZT2B, N4BP1, N4BP3, NAA10,
NAA15, NAA25, NAA35, NAA40, NAA60, NAA80, NAAA, NAB1, NABP1, NADK, NADK2, NAF1, NAGPA, NAIF1, NALCN, NALT1, NAMPT, NAMPT-AS1, NAP1L4, NAPA, NAPB, NAPEPLD, NARF, NARF-AS2, NARS1,
NAT10, NAT14, NAT16, NAV2, NBAS, NBEAL1, NBPF25P, NBR1, NBR2, NCAPD2, NCAPG2, NCAPH, NCAPH2, NCBP2, NCBP2AS2, NCBP3, NCOA1, NCOA2, NCOA3, NCOA5, NCSTN, NDC1, NDC80, NDE1, NDEL1,
NDFIP1, NDNF, NDOR1, NDRG1, NDRG4, NDST1, NDST2, NDUFA10, NDUFA2, NDUFA3, NDUFA7, NDUFA9, NDUFAF3, NDUFAF4, NDUFAF8, NDUFB1, NDUFB10, NDUFB2, NDUFB4, NDUFB5, NDUFB6, NDUFC1, NDUFS1, NDUFS3, NDUFS5,
NDUFS6, NDUFS7, NDUFS8, NDUFV1, NDUFV1-DT, NDUFV2-AS1, NDUFV3, NEAT1, NECAP1, NECTIN1, NECTIN3, NEDD1, NEDD4, NEDD4L, NEIL1, NEK1, NEK2, NEK2-DT, NEK3, NEK4P2, NEK7, NELFA, NELFB, NELFE, NELL2,
NEMP2, NEMP2-DT, NEO1, NEPRO-AS1, NES, NET1, NETO1, NEU1, NEUID, NEURL2, NEUROG2, NEUROG2-AS1, NEXN, NF2, NFAT5, NFATC1, NFATC3, NFE2L2, NFIA, NFIB, NFIX, NFKB2, NFKBIB, NFKBIE, NFKBIL1,
NFKBIZ, NFRKB, NFS1, NFX1, NFXL1, NFYA, NFYB, NFYC, NGDN, NGRN, NHLRC3, NHP2, NHSL1, NIBAN1, NIF3L1, NIFK, NIFK-AS1, NIN, NINJ1, NINJ2-AS1, NINL, NIPA2, NIPSNAP1, NIPSNAP2, NIPSNAP3A,
NIT2, NKAIN1, NKAIN4, NKAPD1, NKILA, NKIRAS1, NKTR, NKX1-1, NKX6-1, NLGN1, NLGN2, NLK, NLRP11, NMD3, NME1, NME1-NME2, NME2, NME4, NME6, NMNAT1, NMRAL1, NMRK2, NMT1, NMU, NOA1,
NOC3L, NOC4L, NOCT, NOL10, NOL4, NOL4L, NOL7, NOL8, NOL9, NOLC1, NONO, NOP14, NOP2, NOP53, NOP56, NOP9, NOSIP, NOXA1, NOXO1, NPAS1, NPAS3, NPC2, NPHP1, NPHP4, NPLOC4,
NPM1, NPM3, NPNT, NPPC, NPRL2, NPTX1, NPTX2, NPTXR, NR1D2, NR1H3, NR2C1, NR2C2, NR2C2AP, NR2F1, NR2F2-AS1, NR3C1, NR4A1, NR6A1, NRARP, NRAS, NRBF2, NRBP1, NRCAM, NRDC, NRDE2,
NRG1, NRG2, NRL, NRP2, NRSN2, NRSN2-AS1, NRXN2, NSA2, NSD1, NSD2, NSDHL, NSFL1C, NSG1, NSL1, NSMAF, NSMCE2, NSMCE3, NSUN3, NSUN6, NT5C3A, NT5DC2, NT5E, NT5M, NTAN1, NTHL1,
NTN3, NTN4, NTNG1, NTRK2, NUBP2, NUBPL, NUCB2, NUCLEOLIN, NUDC, NUDCD1, NUDT16L1, NUDT18, NUDT19, NUDT2, NUDT21, NUDT3, NUDT4, NUDT5, NUDT6, NUDT8, NUDT9, NUF2, NUFIP1, NUFIP2, NUMA1,
NUP107, NUP133, NUP153, NUP155, NUP160, NUP205, NUP214, NUP35, NUP37, NUP42, NUP43, NUP54, NUS1, NUTF2, NVL, NXF1, NXN, NXPH4, NYX, OAF, OARD1, OAT, OAZ1, OAZ2, OAZ3,
OBI1-AS1, OBSL1, OCIAD1, OCLN, ODAD2, ODAD3, ODF2, ODR4, OGA, OGDH, OGDHL, OGFOD1, OGFOD3, OGFR, OGFRL1, OGG1, OGT, OLA1, OLFM2, OLFML2A, OLIG1, OPA3, OPCML, OPN3, ORAI1,
ORAI2, ORAI3, ORC1, ORC3, ORC4, ORMDL1, ORMDL2, ORMDL3, OSBP2, OSBPL11, OSBPL6, OSBPL8, OSBPL9, OSCAR, OSCP1, OSGEPL1, OSGEPL1-AS1, OSGIN2, OSMR, OST4, OSTM1, OTOP1, OTOP1P1, OTUD3, OTUD4,
OTUD6B, OTUD6B-AS1, OTUD7A, OTUD7B, OTULINL, OTX1, OVOL1, OXCT1, OXNAD1, OXR1, OXSR1, P2RX5, P2RX5-TAX1BP3, P3H1, P3H2-AS1, P4HA1, P4HB, P4HTM, PABIR1, PABIR3, PABPC1, PABPC4, PABPC4L, PABPN1, PACRG,
PACRGL, PACS1, PACSIN3, PAF1, PAFAH1B1, PAFAH2, PAG1, PAH, PAICS, PAIP1, PAK1, PAK2, PALLD, PALM2, PALM2AKAP2, PALS1, PAM, PAN2, PAN3, PANK2, PANK3, PAQR3, PAQR4, PAQR9, PAQR9-AS1,
PARAIL, PARD6A, PARK7, PARL, PARN, PARP1, PARP2, PARP3, PARP6, PARPBP, PASK, PATL1, PATZ1, PAWR, PAX1, PAX2, PAX6, PAX7, PAXBP1, PAXBP1-AS1, PAXIP1, PAXIP1-DT, PBK, PBLD, PBRM1,
PBX1, PBX2, PBX3, PC, PCAT7, PCBD2, PCBP1, PCBP1-AS1, PCBP2, PCBP4, PCCB, PCDH1, PCDH18, PCDHB7, PCF11, PCGF1, PCGF3-AS1, PCID2, PCIF1, PCLAF, PCLO, PCM1, PCMT1, PCNA, PCNP,
PCNT, PCNX1, PCSK4, PCSK5, PCSK7, PDAP1, PDCD10, PDCD2, PDCD2L, PDCD4, PDCD5, PDCD6IP, PDCD7, PDCL, PDE1C, PDE4A, PDE4B, PDE4D-AS1, PDE6D, PDE7A, PDE8A, PDE8B, PDF, PDGFC, PDGFRB,
PDHA1, PDHX, PDIA4, PDIK1L, PDK1, PDK2, PDLIM5, PDP1, PDPK1, PDPR2P, PDS5B, PDSS2, PDXDC1, PDXK, PDXP, PDXP-DT, PDZRN3, PDZRN4, PEAK1, PEAK3, PEBP1, PECR, PEDS1, PEDS1-UBE2V1, PEF1,
PELI1, PELI3, PELP1, PELP1-DT, PENK, PEPD, PER1, PET100, PET117, PEX1, PEX10, PEX12, PEX13, PEX14, PEX19, PEX3, PEX5, PEX5L, PEX6, PEX7, PFAS, PFDN1, PFDN4, PFDN5, PFDN6,
PFKM, PFKP, PFN2, PGAM5, PGAP3, PGBD2, PGBD4, PGBD5, PGD, PGGHG, PGM2L1, PGM5, PGM5P2, PGM5P3-AS1, PGP, PGR, PGRMC2, PGS1, PHACTR2, PHACTR4, PHB2, PHC1, PHC2, PHETA1, PHF1,
PHF10, PHF12, PHF13, PHF19, PHF20L1, PHF21A, PHF21B, PHF23, PHF3, PHF5A, PHF6, PHF7, PHF8, PHIP, PHKG2, PHLDA3, PHLDB2, PHLPP2, PHPT1, PHYH, PIANP, PIAS1, PIAS2, PIAS3, PIAS4,
PIBF1, PICALM, PICART1, PID1, PIDD1, PIERCE2, PIEZO1, PIEZO2, PIGA, PIGB, PIGBOS1, PIGF, PIGG, PIGK, PIGL, PIGM, PIGO, PIGP, PIGS, PIGT, PIGU, PIGV, PIGW, PIGX, PIGZ

Factor: ZFP42 (ZFP42 zinc finger protein)
